# negative regulation of chromosome organization

Organism: Homo sapiens
Source: Harmonizome dataset GO Biological Process Annotations 2015
Set type: biological process

Any process that stops, prevents or reduces the frequency, rate or extent of chromosome organization. (Gene Ontology, GO_2001251)

Genes (83):
- UBE2C (ubiquitin conjugating enzyme E2 C)
- PIF1 (PIF1 5'-to-3' DNA helicase)
- TWIST1 (twist family bHLH transcription factor 1)
- BUB1 (BUB1 mitotic checkpoint serine/threonine kinase)
- POT1 (protection of telomeres 1)
- PLK1 (polo like kinase 1)
- PSMG2 (proteasome assembly chaperone 2)
- ANAPC7 (anaphase promoting complex subunit 7)
- PHF1 (PHD finger protein 1)
- SETMAR (SET and mariner transposase domain methyltransferase)
- APC (APC regulator of Wnt signaling pathway)
- SKI (SKI proto-oncogene)
- CDC26 (cell division cycle 26)
- ANAPC1 (anaphase promoting complex subunit 1)
- MECP2 (methyl-CpG binding protein 2)
- MTF2 (metal response element binding transcription factor 2)
- SPI1 (Spi-1 proto-oncogene)
- CDC16 (cell division cycle 16)
- UBE2E1 (ubiquitin conjugating enzyme E2 E1)
- MAD2L1 (mitotic arrest deficient 2 like 1)
- SET (SET nuclear proto-oncogene)
- ESPL1 (extra spindle pole bodies like 1, separase)
- ACD (ACD shelterin complex subunit and telomerase recruitment factor)
- UCN (urocortin)
- CDC23 (cell division cycle 23)
- TERF1 (telomeric repeat binding factor 1)
- TRIP12 (thyroid hormone receptor interactor 12)
- ERCC1 (ERCC excision repair 1, endonuclease non-catalytic subunit)
- MACROH2A1 (macroH2A.1 histone)
- ANAPC10 (anaphase promoting complex subunit 10)
- AICDA (activation induced cytidine deaminase)
- ANAPC4 (anaphase promoting complex subunit 4)
- SNCA (synuclein alpha)
- TINF2 (TERF1 interacting nuclear factor 2)
- DNMT3B (DNA methyltransferase 3 beta)
- TPR (translocated promoter region, nuclear basket protein)
- BCOR (BCL6 corepressor)
- ATG5 (autophagy related 5)
- SUPT6H (SPT6 homolog, histone chaperone and transcription elongation factor)
- KDM5A (lysine demethylase 5A)
- ANAPC5 (anaphase promoting complex subunit 5)
- CSNK2A2 (casein kinase 2 alpha 2)
- BRCA1 (BRCA1 DNA repair associated)
- UBR5 (ubiquitin protein ligase E3 component n-recognin 5)
- KDM3A (lysine demethylase 3A)
- ATM (ATM serine/threonine kinase)
- TET1 (tet methylcytosine dioxygenase 1)
- ANAPC11 (anaphase promoting complex subunit 11)
- CENPF (centromere protein F)
- FOXP3 (forkhead box P3)
- ZNF207 (zinc finger protein 207)
- NOC2L (NOC2 like nucleolar associated transcriptional repressor)
- STIL (STIL centriolar assembly protein)
- TEX14 (testis expressed 14, intercellular bridge forming factor)
- ERCC4 (ERCC excision repair 4, endonuclease catalytic subunit)
- ATG7 (autophagy related 7)
- TAF7 (TATA-box binding protein associated factor 7)
- WAPL (WAPL cohesin release factor)
- TERF2IP (TERF2 interacting protein)
- DNMT1 (DNA methyltransferase 1)
- UBE2B (ubiquitin conjugating enzyme E2 B)
- TTK (TTK protein kinase)
- ANAPC2 (anaphase promoting complex subunit 2)
- SIN3A (SIN3 transcription regulator family member A)
- OTUB1 (OTU deubiquitinase, ubiquitin aldehyde binding 1)
- KLHL22 (kelch like family member 22)
- CSNK2A1 (casein kinase 2 alpha 1)
- UBE2D1 (ubiquitin conjugating enzyme E2 D1)
- MAD2L2 (mitotic arrest deficient 2 like 2)
- PAX5 (paired box 5)
- BUB3 (BUB3 mitotic checkpoint protein)
- SIRT1 (sirtuin 1)
- USP17L2 (ubiquitin specific peptidase 17 like family member 2)
- PML (PML nuclear body scaffold)
- BUB1B (BUB1 mitotic checkpoint serine/threonine kinase B)
- CDC20 (cell division cycle 20)
- CDC27 (cell division cycle 27)
- CTBP1 (C-terminal binding protein 1)
- APOBEC1 (apolipoprotein B mRNA editing enzyme catalytic subunit 1)
- MAD1L1 (mitotic arrest deficient 1 like 1)
- JARID2 (jumonji and AT-rich interaction domain containing 2)
- KDM1A (lysine demethylase 1A)
- TERF2 (telomeric repeat binding factor 2)

Link: http://amigo.geneontology.org/amigo/term/GO:2001251
